Organism: Homo sapiens
Source: Harmonizome dataset DISEASES Text-mining Gene-Disease Association Evidence Scores
Set type: disease
Association: gene-disease associations from automated text-mining of biomedical literature
Measurement: association by text-mining

Genes (261):
PLAT, SERPINC1, RBFOX3, PROS1, CASP3, F2, SOD2, TFPI, PLG, F5, MAP2, DNTT, F3, CRP, ERCC6L, ALB, VWF, ALOX5AP, PPBP, MMP9, GAP43, GFAP, MTHFR, SERPINE1, SELP,
TSPAN10, GPX5, BAX, GPX4, COG2, APOE, BDNF, GPX1, TNF, IL1B, PF4, ACE, MDK, PTGIS, SP6, S100B, BMP7, ENO2, THBD, NES, INA, F7, GDNF, SERPIND1, PRKCH,
ICAM1, LPA, APOH, AKT1, LDB1, NOS3, RTN4R, RTN4, AIF1, FBL, MPO, FGF2, ITGA2B, CFAP251, SERPINF2, MRAS, NGB, MMD, FBLL1, TBXA2R, DGKZ, BCL2, COX6B2, ACSL1, LRP5,
APOB, IRX2-DT, CLDN5, DCX, OSBPL9, CAT, OCLN, PTGS2, AQP4, TLR4, SERINC1, CASK, INS, TNFSF4, OTOR, EDN1, LGALS2, F8, IL6, SERINC2, FGB, PDCD11, MAP4, PARP1, CST3,
NOTCH3, EDA, HSPA4, ADAMTS13, ANXA5, IKBKG, HMGB1, SYP, NOTCH4, APOA1, PTGS1, AGT, PPARG, NGF, SELENBP1, PCLAF, TXNL1, TAOK1, MBP, TJP1, CTNNBIP1, CD59, APOA5, ARHGEF3, FABP3,
VCAM1, MAPT, FOS, SLC22A6, PTGIR, KLK1, COX4I1, AAMP, NAPEPLD, OR2Y1, ATE1, ANGPTL1, CREB1, LDLR, HSPA5, HMOX1, MMP2, TTR, IL32, KCNMA1, HPCA, SLC1A2, LHFPL5, SLC9A1, KAT7,
IL31RA, SUGP1, SLC22A8, AFG2A, FABP2, AVP, NRGN, ACE2, NPPA, F2R, PPARA, PPP1R12A, CACNA1B, SLC12A3, ADAMTS18, HBA1, ABRA, TNMD, GRIN2B, FGF13, C9, ACAA2, DECR1, ADRA1D, CYGB,
HBA2, HIF1A, F13A1, ATF3, NAAA, ASIC1, MRI1, ZCCHC7, FGA, BCL2L1, PPAN, PDE4D, KNG1, TXN, DDIT3, SERP1, ADGRE1, NEFL, GJA4, ITGA9, TAP1, KCNJ13, SLC7A11, SLC25A16, OAZ3,
ACHE, CD40LG, EPHB2, F12, PRAMEF12, NAA50, DLL1, FTH1, DMRTA1, NOG, TH, MAN2C1, LTA, TBXAS1, COPS2, CR1, BDKRB2, PIKFYVE, XRCC6, EDNRA, TRH, GOLPH3, BRD7, TLR2, CCL2,
SP8, OR10K1, ADM, MAP3K5, SERPINA5, JUN, FGF17, FTL, SHKBP1, HTR1A, LPL, PTH1R, NDST1, CACNB2, REN, PRAMEF20, TGM4, FBXO2, CNMD, PON2, FLVCR2, SOD3, CD40, CASP8, SELE,
GRIN2C, ROS1, NTSR1, MMP3, GRIN1, HABP2, MANF, PITX1, TNKS, SP9, MRS2

Gene set: cerebral infarction
